posterior lateral line nerve
Danio rerio, FishEnrichr library Phenotype GeneRIF

Set type: genes linked to the term through PubMed papers that mention both

Genes (9):
- 192346
- anos1a (anosmin 1a)
- gdnfa (glial cell derived neurotrophic factor a)
- gle1 (GLE1 RNA export mediator)
- lbx2 (ladybird homeobox 2)
- neurod1 (neuronal differentiation 1)
- prnpa (prion protein a (Kanno blood group))
- sptan1 (spectrin alpha, non-erythrocytic 1)
- wnk1b (WNK lysine deficient protein kinase 1b)
